Organism: Xenopus laevis
Source: Gene Ontology annotations
Aspect: molecular function
Evidence codes: IEA electronic annotation

Genes annotated directly (2):
- guk1.L: enables, IEA
- guk1.S: enables, IEA

GO term: GMP kinase activity
Catalysis of the reaction: ATP + GMP = ADP + GDP.
Identifier: GO:0004385
Parent terms: is a nucleoside monophosphate kinase activity
